GO term: myo-inositol:sodium symporter activity
Species: Mus musculus
Database: Gene Ontology annotations
Description: Enables the transfer of a solute or solutes from one side of a membrane to the other according to the reaction: myo-inositol(out) + Na+(out) = myo-inositol(in) + Na+(in).
Identifier: GO:0005367
Parent terms: is a myo-inositol transmembrane transporter activity; is a solute:sodium symporter activity
Aspect: molecular function
Evidence codes: IBA biological aspect of ancestor; ISO sequence orthology

Genes annotated directly (1):
- Slc5a3 (solute carrier family 5 (inositol transporters), member 3): enables, IBA; ISO
